negative regulation of ectodermal cell fate specification
Rattus norvegicus, Gene Ontology annotations

Any process that restricts, stops or prevents a cell from specifying into an ectoderm cell.

Identifier: GO:0042666
Synonyms: down regulation of ectodermal cell fate specification; down-regulation of ectodermal cell fate specification; downregulation of ectodermal cell fate specification; negative regulation of ectoderm cell fate specification; suppression of ectoderm cell fate; suppression of ectodermal cell fate
Parent terms: is a negative regulation of cell fate specification; is a regulation of ectodermal cell fate specification
Regulates: negatively regulates ectodermal cell fate specification
Aspect: biological process
Evidence codes: IEA electronic annotation; ISO sequence orthology

Genes annotated directly (1):
- Fzd7 (frizzled class receptor 7): involved in, IEA; ISO
